Relations of Homo sapiens FOXG1 in MSigDB transcription factor motif sets, through Pathway Commons

FOXG1 has its expression controlled by CRX; CUX1; FOXA2; FOXF2; FOXM1; FOXO1; FOXO4; GTF2A1; GTF2A2; HNF1A; HNF4A; IRF1; MAFG; MSX1; NFE2L1; PAX2; POU2F1; POU3F1; POU3F2; STAT1; STAT4; TP53; VSX1; ZEB1.